GO term: mRNA splicing, via spliceosome
Species: Aspergillus nidulans FGSC A4
Database: Gene Ontology annotations
Description: The joining together of exons from one or more primary transcripts of messenger RNA (mRNA) and the excision of intron sequences, via a spliceosomal mechanism, so that mRNA consisting only of the joined exons is produced.
Identifier: GO:0000398
Synonyms: nuclear mRNA splicing, via spliceosome
Parent terms: is a RNA splicing, via transesterification reactions with bulged adenosine as nucleophile; is a mRNA processing
Child terms with annotated genes: spliceosomal complex assembly (15); alternative mRNA splicing, via spliceosome (1); spliceosomal snRNP assembly (14); spliceosomal complex disassembly (6); spliceosomal conformational changes to generate catalytic conformation (7); mRNA cis splicing, via spliceosome (34)
Aspect: biological process
Evidence codes: IBA biological aspect of ancestor; IEA electronic annotation; ISS sequence or structural similarity

Genes annotated directly (1):
- cwc15: involved in, IEA; ISS

Genes annotated directly: involved in, IEA (19):
- ANIA_01188 (U2 snRNP complex subunit CUS2)
- ANIA_01992 (U4/U6-U5 snRNP complex subunit SNU66)
- ANIA_06735 (mRNA splicing protein SME1)
- LSM4
- ANIA_06681 (splicing factor u2af large subunit)
- ANIA_05532 (putative formin binding protein)
- ANIA_10484 (Saf4/Yju2 family protein)
- AN1951
- prp45
- ANIA_05578 (mRNA splicing protein SPP382)
- prp8 (U4/U6-U5 snRNP complex subunit PRP8)
- ANIA_01802 (mRNA splicing protein SMD2)
- ANIA_08001 (mRNA splicing protein YJU2)
- bbp (putative zinc knuckle transcription factor/splicing factor MSL5/ZFM1)
- ANIA_08015 (SF3a splicing factor complex subunit PRP9)
- ANIA_00767 (putative small nuclear ribonucleoprotein (LSM7))
- ANIA_07014 (RNA helicase aquarius)
- slu7 (mRNA splicing protein SLU7)
- ANIA_02007 (putative small nuclear ribonucleoprotein SmD3)

Genes annotated directly: involved in, IBA (35):
ANIA_00109 ANIA_01249 ANIA_01408 ANIA_01758 ANIA_02457 ANIA_02893 ANIA_03924 ANIA_03937 ANIA_03953 ANIA_04090 ANIA_04398 ANIA_04850 ANIA_05098 ANIA_05535 ANIA_05779 ANIA_05962 ANIA_06501 ANIA_06676 ANIA_06713 ANIA_06826 ANIA_06903 ANIA_07442 ANIA_09119 ANIA_10537 ANIA_10561
cwc24 cwc25 cwc26 cyp1 fal1 LSM5 prp28 prp5 rse1 sub2

Genes annotated directly: involved in, IBA; IEA (27):
- ANIA_00714 (U4/U6-U5 snRNP complex subunit SNU23)
- ANIA_00727 (U4/U6-U5 snRNP complex subunit PRP3)
- ANIA_01260 (U4/U6-U5 snRNP complex subunit PRP31)
- ANIA_01319 (uncharacterized protein)
- ANIA_01495 (putative small nuclear ribonucleoprotein SmG)
- ANIA_02848 (U4/U6-U5 snRNP complex subunit DIB1)
- ANIA_04032 (putative mRNA splicing factor RNA helicase (Prp16))
- ANIA_04665 (uncharacterized protein)
- ANIA_04672 (PRP38 family protein)
- ANIA_04721 (putative RNA helicase-like splicing factor (HRH1))
- ANIA_05196 (WD40 repeat domain-containing protein)
- ANIA_06142 (nuclear cap-binding protein subunit CBC2)
- ANIA_06906 (E3 ubiquitin-protein ligase PRP19)
- ANIA_07290 (PHF5 family protein)
- ANIA_07447 (U4/U6-U5 snRNP complex subunit PRP6)
- ANIA_08857 (U2 snRNP complex subunit BUD31)
- ANIA_09362 (zinc finger CCCH domain-containing RNA-binding protein)
- ANIA_10719 (U4/U6-U5 snRNP complex subunit LSM6)
- ANIA_10963 (Sm-like protein LSM2)
- ANIA_10966 (small nuclear ribonucleoprotein F)
- cef1 (putative cell division control protein (Cdc5))
- clf1 (protein clf1)
- lea1 (U2 snRNP complex subunit LEA1)
- LSM3
- prp46
- spp2 (spliceosome ATPase-activating subunit SPP2)
- syf1

Further genes annotated to more specific terms (32):
ANIA_02105, ANIA_02420, ANIA_01635, ANIA_04551, isy1, ANIA_10194, ANIA_06913, ANIA_10454, ANIA_01776, ded1, cwc2, ANIA_01507, ANIA_10211, cwc22, ANIA_07185, ANIA_04431, dbp2, ANIA_04244, ANIA_10758, ANIA_00059, ANIA_04458, ANIA_04936, ANIA_04760, ANIA_05530, ANIA_04520,
ANIA_09481, ANIA_00328, ANIA_09090, ANIA_00632, ANIA_00133, ANIA_01468, syf2
